Organism: Homo sapiens
Source: Human Phenotype Ontology gene annotations

Genes with this phenotype in their diseases (12):
- RET (ret proto-oncogene): Renal agenesis, bilateral (ORPHA:1848, frequent)
- CLCNKB (chloride voltage-gated channel Kb): Bartter disease type 4B (OMIM:613090)
- MAGED2 (MAGE family member D2): Bartter disease type 5 (OMIM:300971)
- SLC12A1 (solute carrier family 12 member 1): Bartter disease type 1 (OMIM:601678)
- ITGA8 (integrin subunit alpha 8): Renal agenesis, bilateral (ORPHA:1848, frequent)
- GREB1L (GREB1 like retinoic acid receptor coactivator): Renal agenesis, bilateral (ORPHA:1848, frequent)
- CLCNKA (chloride voltage-gated channel Ka): Bartter disease type 4B (OMIM:613090)
- BSND (barttin CLCNK type accessory subunit beta): Bartter disease type 4A (OMIM:602522)
- KCNJ1 (potassium inwardly rectifying channel subfamily J member 1): Bartter disease type 2 (OMIM:241200)
- GFRA1 (GDNF family receptor alpha 1): Renal agenesis, bilateral (ORPHA:1848, frequent)
- FGF20 (fibroblast growth factor 20): Renal agenesis, bilateral (ORPHA:1848, frequent)
- WNT9B (Wnt family member 9B): Renal agenesis, bilateral (ORPHA:1848, frequent)

Phenotype: Fetal polyuria
Abnormally increased production of urine by the fetus resulting in polyhydramnios.
Identifier: HP:0001563
Synonyms: Foetal polyuria
Parent terms: is a Abnormality of the amniotic fluid
